# RAET1E-AS1

Organism: Homo sapiens
Source: Enrichr library lncHUB lncRNA Co-Expression
Set type: genes whose expression correlates most with the named gene across public RNA-seq samples
Resource: https://amp.pharm.mssm.edu/lnchub/

Genes (100):
ADGRF4 ANXA8 ANXA8L1 BICD2 BNC1 CAPNS2 CENPP CERS3 CLCA2 CLTB CMKLR2 CNFN CRYBG2 CSTA CSTB CYSRT1 DENND2C DSG3 DUSP7 FABP5 GJB2 GJB3 GJB5 GJB6 GLTP
GNA15 GPR87 GSDMC HCAR2 HRAS IFFO2 IL1RN IL20RB IPPK IVL KCNK7 KCTD11 KLC3 KRT14 KRT16 KRT17 KRT3 KRT6A KRT6B KRT6C KRT72 KRT75 KRT76 LRP11 LY6D
LYPD3 LYPD5 MEAK7 MICALL1 NCCRP1 NIPAL4 PERP PGLYRP3 PKP3 PLA2G4E PLEKHN1 PPL PPP1R13L PRSS27 RABGGTA RAET1E RAET1G RAET1L RHOD RNASE7 RNF222 S100A16 S100A2 S100A8 S100A9
SACK1A SACK1C SACK1G SBSN SDR9C7 SERPINB5 SFN SLC10A6 SOX15 SPRR1A SPRR1B SPRR2A SPRR2B SPRR2D SULT2B1 TGM1 TMEM154 TMEM40 TRIM29 TUBA4A TUBB6 ULBP2 USH1G ZNF185 ZNF750
